plus-end-directed microtubule motor activity
Aspergillus nidulans FGSC A4, Gene Ontology annotations

A motor activity that generates movement along a microtubule toward the plus end, driven by ATP hydrolysis.

Identifier: GO:0008574
Synonyms: ATP-dependent microtubule motor activity, plus-end-directed; ATP-dependent plus-end-directed microtubule motor activity; microtubule motor activity, plus-end-directed; plus-end-directed ATP-dependent microtubule motor activity
Parent terms: is a microtubule motor activity
Aspect: molecular function
Evidence codes: IBA biological aspect of ancestor; IDA direct assay; IEA electronic annotation; IMP mutant phenotype

Genes annotated directly (6):
- nudG (dynein light chain nudG): contributes to, IEA
- ANIA_05343 (protein kinA): enables, IBA
- uncA (kinesin-3 motor protein uncA): enables, IEA
- kipA (protein kipA): enables, IMP PMID:15563609
- kipB (kinesin family protein kipB): enables, IDA PMID:15189985; IBA
- bimC: enables, IBA
